Organism: Mus musculus
Source: Rat Genome Database disease ontology annotations
Evidence codes: IAGP association of genotype and phenotype; ISO sequence orthology

Genes annotated directly (2):
- Dact1 (dishevelled-binding antagonist of beta-catenin 1): ISO from CTD; ISO from ClinVar PMID:25741868
- Sall1 (spalt like transcription factor 1): IAGP from MouseDO; ISO from OMIM; ISO from ClinVar PMID:10533063; 1 more

Disease: Townes-Brocks syndrome
A syndrome that is characterized by imperforate anus, dysplastic ears often associated with sensorineural and/or conductive hearing impairment, and thumb malformations.
Identifier: DOID:0050887
Synonyms: anal-ear-renal-radial malformation syndrome; deafness-imperforate anus-hypoplastic thumbs syndrome; imperforate anus-hand and foot anomalies syndrome; imperforate anus with hand, foot, and ear anomalies; REAR syndrome; renal-ear-anal-radial syndrome
Parent terms: is a autosomal dominant disease; is a sensorineural hearing loss; is a imperforate anus; is a syndrome; is a Multiple Abnormalities
Child terms with annotated genes: Townes-Brocks Syndrome 2 (1); Townes-Brocks-Branchiootorenal-Like Syndrome (1)
